Amblyomma triste: curated Gene Ontology annotations
Source: UniProt-GOA
Evidence codes: IDA direct assay; ISS sequence or structural similarity

skeletal muscle satellite cell migration (biological process, GO:1902766)
- A0A023GJA4 (Putative ras protein family member ac): involved in, ISS

wound healing, spreading of cells (biological process, GO:0044319)
- A0A023GJA4: involved in, ISS

C-C chemokine binding (molecular function, GO:0019957)
- A0A023G9N9 (Evasin P1183): enables, IDA PMID:28655871
- A0A023G6B6 (Evasin P1180): enables, IDA PMID:28655871
